Gene set: RFXANK
Species: Homo sapiens
Database: Harmonizome dataset NURSA Protein-Protein Interactions
Description: regulatory factor X-associated ankyrin-containing protein. Major histocompatibility (MHC) class II molecules are transmembrane proteins that have a central role in development and control of the immune system. The protein encoded by this gene, along with regulatory factor X-associated protein and regulatory factor-5, forms a complex that binds to the X box motif of certain MHC class II gene promoters and activates their transcription. Once bound to the promoter, this complex associates with the non-DNA-binding factor MHC class II transactivator, which controls the cell type specificity and inducibility of MHC class II gene expression. This protein contains ankyrin repeats involved in protein-protein interactions. Mutations in this gene have been linked to bare lymphocyte syndrome type II, complementation group B. Multiple alternatively spliced transcript variants encoding different isoforms have been described for this gene. [provided by RefSeq, Jul 2013] (NCBI Entrez Gene Database, 8625)
Link: http://www.ncbi.nlm.nih.gov/gene/8625
Set type: interacting protein
Association: protein-protein associations by co-occurrence of proteins in complexes recovered using IP-MS
Measurement: protein complex by immuno-precipitation followed by mass spectrometry

Genes (6):
RFX5, RFXAP, RFX7, CLPP, NF1, RABEP2
